# histone H2AK15 ubiquitin ligase activity

Organism: Gallus gallus
Source: Gene Ontology annotations
Aspect: molecular function
Evidence codes: IEA electronic annotation

Catalysis of the transfer of a ubiquitin molecule to histone 2A at the lysine-15 residue.

Genes annotated directly (1):
- RNF168 (ring finger protein 168): enables, IEA

Identifier: GO:0140858
Synonyms: histone ubiquitin ligase activity (H2A-K15 specific)
Parent terms: is a histone H2A ubiquitin ligase activity
